Organism: Danio rerio
Source: Gene Ontology annotations
Aspect: biological process
Evidence codes: IBA biological aspect of ancestor

Genes annotated directly (1):
- triobpa (TRIO and F-actin binding protein a): involved in, IBA

GO term: positive regulation of substrate adhesion-dependent cell spreading
Any process that activates or increases the frequency, rate or extent of substrate adhesion-dependent cell spreading.
Identifier: GO:1900026
Synonyms: positive regulation of cell spreading during cell substrate adhesion; positive regulation of substrate adhesion dependent cell spreading; up regulation of cell spreading during cell substrate adhesion; up regulation of substrate adhesion dependent cell spreading
Parent terms: is a positive regulation of cell-substrate adhesion; is a regulation of substrate adhesion-dependent cell spreading
Regulates: positively regulates substrate adhesion-dependent cell spreading
